Set: PMC3806867-pone.0077232.s004.xlsx-VENNTURE Gene List DOWN-29
Species: Homo sapiens
Database: Enrichr library Rummagene signatures
Study: PMC3806867
Set type: gene sets mined from supplementary tables of open-access papers
Resource: https://rummagene.com/

Labelled down (47):
AXL, CALHM3, CD320, CLDN9, COL6A1, COX6A1, DLK2, EBP, ENG, GPC1, GPRC5A, INF2, ITGB4, KISS1, KRT33A, KRTAP2-1, KRTAP2-2, KRTAP2-3, KRTAP2-4, L1CAM, MALL, NCLN, NDUFB9, OLFML3, PHPT1,
PKMYT1, PLAT, POLR1H, PRSS1, PRSS2, PRSS3, PRSS3P2, PVR, RNF26, S100A16, S100A3, SFN, SLC1A5, SLC38A10, SLC3A2, SLC7A1, SUSD2, TIMP3, TMEM109, TNFRSF12A, TUFM, WNT5B
